Set: Esomeprazole
Species: Homo sapiens
Database: Enrichr library MAGMA Drugs and Diseases
Set type: genes mapped to variants associated with a trait
Resource: https://github.com/nybell/drugsets/tree/main/DATA/GENESETS

Genes (9):
- CYP3A4 (cytochrome P450 family 3 subfamily A member 4)
- CYP3A5 (cytochrome P450 family 3 subfamily A member 5)
- CYP2A6 (cytochrome P450 family 2 subfamily A member 6)
- CYP2D6 (cytochrome P450 family 2 subfamily D member 6 (gene/pseudogene))
- ATP4A (ATPase H+/K+ transporting subunit alpha)
- CYP2C9 (cytochrome P450 family 2 subfamily C member 9)
- CYP1A2 (cytochrome P450 family 1 subfamily A member 2)
- CYP2E1 (cytochrome P450 family 2 subfamily E member 1)
- CYP2C19 (cytochrome P450 family 2 subfamily C member 19)
